Therapeutic Target Database, clinical trial target

Drugs by highest clinical status
Approved: Eteplirsen (modulator)
Phase 3: GSK2402968 (modulator); Drisapersen
Phase 2/3: Suvodirsen
Phase 2: PRO-044

Function: Anchors the extracellular matrix to the cytoskeleton via F-actin. Ligand for dystroglycan. Component of the dystrophin-associated glycoprotein complex which accumulates at the neuromuscular junction (NMJ) and at a variety of synapses in the peripheral and central nervous systems and has a structural function in stabilizing the sarcolemma. Also implicated in signaling events and synaptic transmission.
Class: mRNA target
Synonyms: Dystrophin mRNA
Gene: DMD
Target: Dystrophin messenger RNA (DMD mRNA)
